Organism: Bos taurus
Source: Gene Ontology annotations
Aspect: biological process
Evidence codes: IEA electronic annotation; ISS sequence or structural similarity

Genes annotated directly (2):
- HES1 (hes family bHLH transcription factor 1): involved in, IEA; ISS
- NOTCH1 (notch receptor 1): involved in, IEA

GO term: negative regulation of pro-B cell differentiation
Any process that stops, prevents or reduces the frequency, rate or extent of pro-B cell differentiation.
Identifier: GO:2000974
Synonyms: negative regulation of pro-B lymphocyte differentiation
Parent terms: is a negative regulation of lymphoid progenitor cell differentiation; is a regulation of pro-B cell differentiation
Regulates: negatively regulates pro-B cell differentiation
